Organism: Homo sapiens
Source: Rat Genome Database disease ontology annotations
Evidence codes: IAGP association of genotype and phenotype

Genes annotated directly (1):
- FGFR2 (fibroblast growth factor receptor 2): IAGP PMID:18410418

Further genes annotated to more specific terms (63):
CX3CR1, DSCAM, DNAH11, CD28, TNFRSF1A, INTS13, TNFRSF1B, OSM, CTNS, CYCS, SNAPC4, BRWD3, BTG2, RSU1, PSTPIP1, ZNF683, CAT, NT5C3A, GSTM3, SERPINB9, IL4R, SCN2A, PTGER4, DOCK8, ANKRD55,
TOB1, KRT17, CREM, CDK6, HBA1, TLR2, HBB, IL17A, IGF1, ABCC9, CDKN1B, NEXMIF, NOD2, MEFV, IL1B, FRMD3, RPA1, GRIN2B, HBA2, TLR4, ITGB2, TNF, MC4R, RBP4, RAB11A,
AHNAK, EGFR, DYNC2I1, GSTM1, TGM1, GADD45A, NLRP3, HBD, STXBP1, EHMT1, KMT2A, HBG1, EPPK1

Disease: Acneiform Eruptions
Visible efflorescent lesions of the skin caused by acne or resembling acne. (Dorland, 28th ed, p18, 575)
Identifier: DOID:9001519
Synonyms: Acneiform Eruption
Parent terms: is a skin disease
Child terms with annotated genes: acne (31); Chloracne (33)
